Disease: congenital bile acid synthesis defect 3
Species: Homo sapiens
Database: Rat Genome Database disease ontology annotations
Description: A congenital bile acid synthesis defect characterized by intrahepatic cholestasis, malabsorption of fat and fat-soluble vitamins, and increased serum bilirubin that has material basis in homozygous mutation in the CYP7B1 gene on chromosome 8q12.
Identifier: DOID:0111070
Synonyms: CBAS3; Congenital Bile Acid Synthesis Defect Type 3 (CBAS3); oxysterol 7-alpha-hydroxylase deficiency
Parent terms: is a congenital bile acid synthesis defect
Evidence codes: EXP inferred from experiment; IAGP association of genotype and phenotype

Genes annotated directly (1):
- CYP7B1 (cytochrome P450 family 7 subfamily B member 1): EXP from CTD; IAGP from ClinVar; IAGP from OMIM; 7 more
